Cajal body organization
Canis lupus familiaris, Gene Ontology annotations

A process that is carried out at the cellular level which results in the assembly, arrangement of constituent parts, or disassembly of Cajal bodies, nuclear bodies that appear ultrastructurally as a tangle of coiled, electron-dense threads roughly 0.5 micrometers in diameter and are enriched in ribonucleoproteins, and certain general RNA polymerase II transcription factors.

Identifier: GO:0030576
Synonyms: Cajal body organisation
Parent terms: is a nuclear body organization
Aspect: biological process
Evidence codes: IBA biological aspect of ancestor; IEA electronic annotation

Genes annotated directly (3):
- USPL1 (ubiquitin specific peptidase like 1): involved in, IEA; IBA
- WRAP53 (WD repeat containing antisense to TP53): involved in, IBA; IEA
- ZPR1 (ZPR1 zinc finger): involved in, IEA
